magnesium ion transmembrane transport
Pseudomonas aeruginosa PAO1, Gene Ontology annotations

The directed movement of magnesium ion across a membrane.

Identifier: GO:1903830
Parent terms: is a magnesium ion transport; is a monoatomic cation transmembrane transport
Aspect: biological process
Evidence codes: IEA electronic annotation

Genes annotated directly: involved in, IEA (5):
- PA3233 (hypothetical protein)
- mgtE (Mg transporter MgtE)
- PA1873 (hypothetical protein)
- corA (magnesium/cobalt transporter)
- mgtA (Mg(2+) transport ATPase)
